SLC6A1 (Homo sapiens): relations recorded in MSigDB transcription factor motif sets

SLC6A1 has its expression controlled by FOXA1; FOXO4; HIF1A; LEF1; YY1.